# RP11-973H7.2

Organism: Homo sapiens
Source: miEAA, NPInter mature

microRNAs (40):
hsa-miR-106a-3p hsa-miR-106b-3p hsa-miR-129-5p hsa-miR-130a-3p hsa-miR-130b-3p hsa-miR-141-3p hsa-miR-154-3p hsa-miR-18a-3p hsa-miR-18b-5p hsa-miR-200a-5p hsa-miR-20b-3p hsa-miR-301a-3p hsa-miR-301b-3p hsa-miR-302a-3p hsa-miR-302b-3p hsa-miR-302d-3p hsa-miR-302e hsa-miR-340-5p hsa-miR-361-3p hsa-miR-3666 hsa-miR-372-3p hsa-miR-373-3p hsa-miR-376a-3p hsa-miR-376b-3p hsa-miR-4295
hsa-miR-454-3p hsa-miR-4735-5p hsa-miR-487a-3p hsa-miR-493-5p hsa-miR-519d-3p hsa-miR-520a-5p hsa-miR-520b-3p hsa-miR-520c-3p hsa-miR-520d-5p hsa-miR-520e-3p hsa-miR-526b-3p hsa-miR-6835-3p hsa-miR-7-2-3p hsa-miR-758-3p hsa-miR-93-3p
